Organism: Gallus gallus
Source: Gene Ontology annotations
Aspect: molecular function
Evidence codes: IBA biological aspect of ancestor; IEA electronic annotation

Genes annotated directly (2):
- GPR37: enables, IBA; IEA
- GPR37L1: enables, IEA

GO term: prosaposin receptor activity
Combining with prosaposin to initiate a change in cell activity. Prosaposin is the glycoprotein precursor of four cleavage products (saposins A, B, C and D).
Identifier: GO:0036505
Synonyms: prosaposin-activated receptor activity
Parent terms: is a G protein-coupled receptor activity
